# positive regulation of endoplasmic reticulum unfolded protein response

Organism: Mus musculus
Source: miEAA, miRPathDB GO Biological process mature

microRNAs (1):
- mmu-miR-33-5p
